Disease: frontometaphyseal dysplasia 1
Species: Rattus norvegicus
Database: Alliance of Genome Resources disease annotations
Description: A frontometaphyseal dysplasia characterized by generalized skeletal dysplasia, deafness, and urogenital defects that has material basis in homozygous or hemizygous mutation in FLNA on chromosome Xq28.
Identifier: DOID:0111786
Synonyms: FMD1
Parent terms: is a X-linked recessive disease; is a frontometaphyseal dysplasia
Evidence codes: IEA electronic annotation

Associated genes (1):
- Flna (filamin A): implicated via orthology, IEA based on FLNA (Hsa)
